Pias3
Mus musculus, miEAA, miRTarBase mature

microRNAs (3):
mmu-miR-155-5p, mmu-miR-21a-5p, mmu-miR-301a-3p
